Organism: Homo sapiens
Source: Enrichr library Rare Diseases AutoRIF Gene Lists
Set type: genes associated with a disease
Resource: https://amp.pharm.mssm.edu/geneshot/

Genes (24):
NDP, MKKS, BBS12, LAMP2, DMD, BBS5, PAX6, KIF11, BBS1, VPS13B, APCS, ERG, BBS10, ERCC2, ACO2, PYGM, BBS4, POLE, BBS2, MSTO1, ERCC8, ERCC6, SMS, PKHD1

Set: Retinopathy pigmentary mental retardation
